Transcription factor: PHF8 (PHD finger protein 8) (part 3 of 4)
Species: Homo sapiens
Database: TFLink, small- and large-scale evidence

Targets, continued:
MT-ND2, MT-ND4, MT-ND4L, MT-ND6, MT1E, MT1F, MT1G, MT1X, MT2A, MTA1, MTA2, MTA3, MTAP, MTARC1, MTARC2, MTBP, MTCH1, MTCH2, MTCL1, MTCL2, MTCL3, MTCP1, MTDH, MTERF1, MTERF2,
MTERF3, MTERF4, MTF1, MTF2, MTFMT, MTFP1, MTFR1, MTFR1L, MTFR2, MTG1, MTG2, MTHFD1, MTHFD1L, MTHFD2, MTHFD2L, MTHFR, MTHFS, MTHFSD, MTIF2, MTIF3, MTLN, MTM1, MTMR1, MTMR10, MTMR12,
MTMR14, MTMR2, MTMR3, MTMR4, MTMR7, MTMR8, MTMR9, MTNAP1, MTO1, MTOR, MTPAP, MTPN, MTR, MTRES1, MTREX, MTRF1, MTRF1L, MTRFR, MTRR, MTSS1, MTSS2, MTTP, MTURN, MTUS1, MTUS2,
MTX1, MTX2, MTX3, MUC1, MUC12, MUC3A, MUC4, MUL1, MUS81, MUTYH, MVB12A, MVB12B, MVD, MVK, MX1, MX2, MXD1, MXD3, MXD4, MXI1, MXRA7, MYADM, MYB, MYBBP1A, MYBL1,
MYBL2, MYBPC2, MYC, MYCBP, MYCBP2, MYCBPAP, MYCL, MYCN, MYD88, MYDGF, MYEF2, MYEOV, MYG1, MYH10, MYH14, MYH7B, MYH9, MYL11, MYL12A, MYL12B, MYL3, MYL4, MYL5, MYL6, MYL6B,
MYL9, MYLIP, MYLK, MYNN, MYO10, MYO15A, MYO15B, MYO18A, MYO18B, MYO19, MYO1B, MYO1C, MYO1D, MYO1E, MYO1F, MYO3A, MYO5A, MYO5B, MYO5C, MYO6, MYO7A, MYO9A, MYO9B, MYOCD, MYOF,
MYOM2, MYORG, MYOZ1, MYOZ3, MYPOP, MYRF, MYRIP, MYSM1, MYZAP, MZF1, MZT1, MZT2A, MZT2B, N4BP1, N4BP2, N4BP2L1, N4BP2L2, N4BP3, NAA10, NAA11, NAA15, NAA16, NAA20, NAA25, NAA30,
NAA35, NAA38, NAA40, NAA50, NAA60, NAA80, NAAA, NAALAD2, NAB1, NAB2, NABP1, NABP2, NACA, NACA2, NACAD, NACC1, NACC2, NADK, NADK2, NADSYN1, NAE1, NAF1, NAGA, NAGK, NAGLU,
NAGPA, NAGS, NAIF1, NALF1, NALF2, NAMPT, NANOS1, NANOS3, NANP, NANS, NAP1L1, NAP1L2, NAP1L3, NAP1L4, NAPA, NAPB, NAPEPLD, NAPG, NAPRT, NARF, NARS1, NARS2, NASP, NAT1, NAT10,
NAT14, NAT16, NAT9, NATD1, NAV1, NAV2, NAXD, NAXE, NBAS, NBDY, NBEA, NBEAL1, NBEAL2, NBL1, NBN, NBPF1, NBPF11, NBPF12, NBPF14, NBPF15, NBPF19, NBPF26, NBPF3, NBPF9, NBR1,
NCAN, NCAPD2, NCAPD3, NCAPG, NCAPG2, NCAPH, NCAPH2, NCBP1, NCBP2, NCBP2AS2, NCBP3, NCDN, NCEH1, NCK1, NCK2, NCKAP1, NCKAP1L, NCKAP5L, NCKIPSD, NCLN, NCOA1, NCOA2, NCOA3, NCOA4, NCOA5,
NCOA6, NCOA7, NCOR1, NCOR2, NCR1, NCR3LG1, NCS1, NCSTN, NDC1, NDC80, NDE1, NDEL1, NDFIP1, NDFIP2, NDN, NDOR1, NDRG1, NDRG2, NDRG3, NDRG4, NDST1, NDST2, NDUFA1, NDUFA10, NDUFA11,
NDUFA12, NDUFA13, NDUFA2, NDUFA3, NDUFA5, NDUFA6, NDUFA7, NDUFA9, NDUFAB1, NDUFAF1, NDUFAF2, NDUFAF3, NDUFAF4, NDUFAF5, NDUFAF6, NDUFAF7, NDUFAF8, NDUFB1, NDUFB10, NDUFB11, NDUFB2, NDUFB3, NDUFB4, NDUFB5, NDUFB6,
NDUFB7, NDUFB8, NDUFB9, NDUFC1, NDUFC2, NDUFC2-KCTD14, NDUFS1, NDUFS2, NDUFS3, NDUFS4, NDUFS5, NDUFS6, NDUFS7, NDUFS8, NDUFV1, NDUFV2, NDUFV3, NEBL, NECAB1, NECAB2, NECAB3, NECAP1, NECAP2, NECTIN1, NECTIN2,
NECTIN3, NEDD1, NEDD4, NEDD4L, NEDD8, NEDD8-MDP1, NEDD9, NEFH, NEFM, NEGR1, NEIL1, NEIL2, NEIL3, NEK1, NEK10, NEK11, NEK2, NEK3, NEK4, NEK5, NEK6, NEK7, NEK8, NEK9, NELFA,
NELFB, NELFCD, NELFE, NELL1, NELL2, NEMF, NEMP1, NEMP2, NENF, NEO1, NES, NET1, NETO2, NEU1, NEU3, NEURL1B, NEURL2, NEURL4, NEXMIF, NEXN, NF1, NF2, NFASC, NFAT5, NFATC1,
NFATC2, NFATC2IP, NFATC3, NFATC4, NFE2, NFE2L1, NFE2L2, NFE2L3, NFIA, NFIB, NFIC, NFIL3, NFIX, NFKB1, NFKB2, NFKBIA, NFKBIB, NFKBID, NFKBIE, NFKBIL1, NFKBIZ, NFRKB, NFS1, NFU1, NFX1,
NFXL1, NFYA, NFYB, NFYC, NGB, NGDN, NGEF, NGLY1, NGRN, NHEJ1, NHERF1, NHERF2, NHLRC1, NHLRC2, NHLRC3, NHLRC4, NHP2, NHS, NHSL1, NHSL2, NHSL3, NIBAN1, NIBAN2, NIBAN3, NICN1,
NICOL1, NID1, NID2, NIF3L1, NIFK, NIN, NINJ1, NINJ2, NINL, NIP7, NIPA1, NIPA2, NIPAL1, NIPAL2, NIPAL3, NIPAL4, NIPBL, NIPSNAP1, NIPSNAP2, NIPSNAP3A, NIPSNAP3B, NISCH, NIT1, NIT2, NKAIN1,
NKAIN2, NKAIN3, NKAIN4, NKAPD1, NKD1, NKD2, NKIRAS1, NKIRAS2, NKPD1, NKRF, NKTR, NKX2-3, NKX2-5, NKX3-1, NKX3-2, NKX6-3, NLE1, NLGN1, NLGN2, NLGN4X, NLGN4Y, NLK, NLN, NLRC5, NLRP1,
NLRP14, NLRP2, NLRP3, NLRP6, NLRP7, NLRX1, NMB, NMBR, NMD3, NME1, NME2, NME3, NME4, NME5, NME6, NME7, NME9, NMI, NMNAT1, NMNAT3, NMRAL1, NMRK1, NMRK2, NMT1, NMT2,
NMU, NMUR1, NNAT, NNMT, NNT, NOA1, NOAZFP, NOB1, NOC2L, NOC3L, NOC4L, NOCT, NOD1, NOD2, NOL10, NOL11, NOL12, NOL3, NOL4, NOL4L, NOL6, NOL7, NOL8, NOL9, NOLC1,
NOM1, NOMO2, NONO, NOP10, NOP14, NOP16, NOP2, NOP53, NOP56, NOP58, NOP9, NOPCHAP1, NOS1AP, NOS3, NOSIP, NOTCH1, NOTCH2NLA, NOTCH3, NOTO, NOTUM, NOVA1, NOX4, NOX5, NOXA1, NOXO1,
NPAS1, NPAS2, NPAS3, NPAT, NPC1, NPC2, NPDC1, NPEPL1, NPEPPS, NPFFR2, NPHP1, NPHP3, NPHP4, NPHS1, NPIPB2, NPL, NPLOC4, NPM1, NPM2, NPM3, NPNT, NPPB, NPPC, NPR1, NPR2,
NPR3, NPRL2, NPRL3, NPTN, NPTX1, NPTX2, NPTXR, NPW, NPY1R, NPY2R, NQO1, NQO2, NR0B1, NR0B2, NR1D1, NR1D2, NR1H2, NR1H3, NR1I2, NR2C1, NR2C2, NR2C2AP, NR2E1, NR2F2, NR2F6,
NR3C1, NR3C2, NR4A1, NR4A2, NR4A3, NR6A1, NRARP, NRAS, NRBF2, NRBP1, NRBP2, NRDC, NRDE2, NREP, NRF1, NRG3, NRGN, NRIP1, NRIP3, NRL, NRM, NRN1, NRP1, NRP2, NRROS,
NRSN2, NRXN1, NRXN2, NRXN3, NSA2, NSD1, NSD2, NSD3, NSDHL, NSFL1C, NSG1, NSL1, NSMAF, NSMCE1, NSMCE2, NSMCE3, NSMCE4A, NSMF, NSRP1, NSUN2, NSUN3, NSUN4, NSUN5, NSUN6, NSUN7,
NT5C, NT5C2, NT5C3A, NT5C3B, NT5DC1, NT5DC2, NT5DC3, NT5DC4, NT5E, NT5M, NTAN1, NTAQ1, NTF3, NTF4, NTHL1, NTMT1, NTN4, NTNG2, NTPCR, NTRK1, NTRK3, NUAK1, NUAK2, NUB1, NUBP1,
NUBP2, NUBPL, NUCB1, NUCB2, NUCKS1, NUCLEOLIN, NUDC, NUDCD1, NUDCD2, NUDCD3, NUDT1, NUDT10, NUDT11, NUDT12, NUDT13, NUDT14, NUDT15, NUDT16, NUDT16L1, NUDT17, NUDT18, NUDT19, NUDT2, NUDT21, NUDT22,
NUDT3, NUDT4, NUDT4B, NUDT5, NUDT6, NUDT7, NUDT8, NUDT9, NUF2, NUFIP1, NUFIP2, NUMA1, NUMB, NUMBL, NUP107, NUP133, NUP153, NUP155, NUP160, NUP188, NUP205, NUP210, NUP214, NUP35, NUP37,
NUP42, NUP43, NUP50, NUP54, NUP58, NUP62, NUP62CL, NUP85, NUP88, NUP93, NUP98, NUPR1, NUS1, NUSAP1, NUTF2, NUTM1, NVL, NXF1, NXN, NXNL2, NXPE3, NXPH2, NXPH3, NXPH4, NXT1,
NXT2, NYAP1, NYNRIN, OAF, OARD1, OAS1, OAS2, OAS3, OASL, OAT, OAZ1, OAZ2, OAZ3, OBI1, OBSCN, OBSCN-AS1, OBSL1, OCA2, OCC1, OCEL1, OCIAD1, OCIAD2, OCLN, OCRL, ODAD1,
ODAD2, ODAD3, ODAD4, ODC1, ODF2, ODF2L, ODR4, OFD1, OGA, OGDH, OGDHL, OGFOD1, OGFOD2, OGFOD3, OGFR, OGFRL1, OGG1, OGT, OIP5, OLA1, OLFM1, OLFM2, OLFML2A, OLFML2B, OLR1,
OMA1, ONECUT1, ONECUT2, OPA1, OPA3, OPCML, OPHN1, OPLAH, OPN3, OPN4, OPRD1, OPRL1, OPRM1, OPTN, OR51B5, ORAI1, ORAI2, ORAI3, ORC1, ORC2, ORC3, ORC4, ORC5, ORC6, ORMDL1,
ORMDL2, ORMDL3, OS9, OSBP, OSBP2, OSBPL10, OSBPL11, OSBPL1A, OSBPL2, OSBPL3, OSBPL5, OSBPL6, OSBPL7, OSBPL8, OSBPL9, OSCAR, OSCP1, OSER1, OSGEP, OSGEPL1, OSGIN1, OSGIN2, OSMR, OSR2, OST4,
OSTC, OSTF1, OSTM1, OTOG, OTOP2, OTP, OTUB1, OTUB2, OTUD1, OTUD3, OTUD4, OTUD5, OTUD6B, OTUD7A, OTUD7B, OTULIN, OTULINL, OTX1, OTX2, OVCA2, OVOL1, OXA1L, OXCT1, OXGR1, OXLD1,
OXNAD1, OXR1, OXSM, OXSR1, P2RX1, P2RX2, P2RX4, P2RX5, P2RX6, P2RX7, P2RY1, P2RY2, P2RY6, P3H1, P3H3, P3H4, P4HA1, P4HA2, P4HA3, P4HB, P4HTM, PA2G4, PAAF1, PAAT, PABIR1,
PABIR2, PABIR3, PABPC1, PABPC1L, PABPC4, PABPC4L, PABPC5, PABPN1, PACC1, PACRG, PACRGL, PACS1, PACS2, PACSIN1, PACSIN2, PACSIN3, PADI2, PAF1, PAFAH1B1, PAFAH1B2, PAFAH1B3, PAFAH2, PAG1, PAGE1, PAGE5,
PAGR1, PAH, PAICS, PAIP1, PAIP2, PAIP2B, PAK1, PAK1IP1, PAK3, PAK4, PAK5, PAK6, PALB2, PALD1, PALLD, PALM, PALM2AKAP2, PALM3, PALMD, PALS1, PALS2, PAM, PAM16, PAMR1, PAN2,
PAN3, PANK1, PANK2, PANK3, PANK4, PANO1, PANX1, PANX2, PAOX, PAPOLA, PAPOLG, PAPSS1, PAPSS2, PAQR3, PAQR4, PAQR5, PAQR7, PAQR8, PAQR9, PARD3, PARD3B, PARD6A, PARD6B, PARD6G, PARG,
PARK7, PARL, PARM1, PARN, PARP1, PARP10, PARP11, PARP12, PARP14, PARP16, PARP2, PARP3, PARP4, PARP6, PARP8, PARP9, PARPBP, PARS2, PARVA, PARVB, PASD1, PASK, PATJ, PATL1, PATL2,
PATZ1, PAWR, PAX3, PAX6, PAX7, PAX8, PAX9, PAXBP1, PAXIP1, PAXX, PBDC1, PBK, PBLD, PBRM1, PBX1, PBX2, PBX3, PBX4, PBXIP1, PC, PCBD1, PCBD2, PCBP1, PCBP2, PCBP3,
PCBP4, PCCA, PCCB, PCDH1, PCDH10, PCDH17, PCDH18, PCDH20, PCDH8, PCDH9, PCDHA12, PCDHA4, PCDHAC1, PCDHAC2, PCDHB2, PCDHGA3, PCDHGB4, PCDHGC3, PCED1A, PCED1B, PCF11, PCGF1, PCGF2, PCGF3, PCGF5,
PCGF6, PCID2, PCIF1, PCK2, PCLAF, PCM1, PCMT1, PCMTD1, PCMTD2, PCNA, PCNP, PCNT, PCNX1, PCNX2, PCNX3, PCNX4, PCOLCE, PCOLCE2, PCP4L1, PCSK1, PCSK2, PCSK4, PCSK5, PCSK6, PCSK7,
PCSK9, PCTP, PCYOX1, PCYOX1L, PCYT1A, PCYT1B, PCYT2, PDAP1, PDCD10, PDCD11, PDCD2, PDCD2L, PDCD4, PDCD5, PDCD6, PDCD6IP, PDCD7, PDCL, PDCL2, PDCL3, PDE10A, PDE11A, PDE12, PDE1B, PDE2A,
PDE3A, PDE3B, PDE4A, PDE4B, PDE4C, PDE4DIP, PDE5A, PDE6D, PDE6G, PDE7A, PDE8A, PDF, PDGFA, PDGFB, PDGFC, PDGFD, PDGFRB, PDHA1, PDHB, PDHX, PDIA3, PDIA4, PDIA5, PDIA6, PDIK1L,
PDK1, PDK2, PDK3, PDK4, PDLIM1, PDLIM2, PDLIM3, PDLIM4, PDLIM5, PDLIM7, PDP1, PDP2, PDPK1, PDPN, PDPR, PDS5A, PDS5B, PDSS1, PDSS2, PDXDC1, PDXK, PDXP, PDZD11, PDZD2, PDZD7,
PDZD8, PDZK1IP1, PDZRN4, PEA15, PEAK1, PEAR1, PEBP1, PEBP4, PECAM1, PECR, PEDS1, PEDS1-UBE2V1, PEF1, PEG10, PELI1, PELI2, PELI3, PELP1, PEMT, PEPD, PER1, PER2, PER3, PERM1, PES1,
PET100, PET117, PEX1, PEX10, PEX11A, PEX11B, PEX11G, PEX12, PEX13, PEX14, PEX16, PEX19, PEX2, PEX26, PEX3, PEX39, PEX5, PEX5L, PEX6, PEX7, PFAS, PFDN1, PFDN2, PFDN4, PFDN5,
PFDN6, PFKFB2, PFKFB3, PFKFB4, PFKL, PFKM, PFKP, PFN1, PFN2, PFN4, PGAM1, PGAM5, PGAP1, PGAP2, PGAP3, PGAP4, PGAP6, PGBD1, PGBD2, PGBD3, PGBD4, PGBD5, PGD, PGF, PGGHG,
PGGT1B, PGK1, PGLS, PGM1, PGM2, PGM2L1, PGM3, PGP, PGPEP1, PGR, PGRMC1, PGRMC2, PGS1, PHACTR1, PHACTR2, PHACTR4, PHAF1, PHAX, PHB1, PHB2, PHC1, PHC2, PHC3, PHETA1, PHETA2,
PHF1, PHF10, PHF11, PHF12, PHF13, PHF14, PHF19, PHF2, PHF20, PHF20L1, PHF21A, PHF21B, PHF23, PHF3, PHF5A, PHF6, PHF7, PHF8, PHGDH, PHIP, PHKA1, PHKA2, PHKB, PHKG2, PHLDA1,
PHLDA2, PHLDA3, PHLDB1, PHLDB2, PHLDB3, PHLPP1, PHLPP2, PHOSPHO1, PHOSPHO2, PHOX2A, PHPT1, PHRF1, PHTF1, PHTF2, PHYH, PHYHD1, PHYHIP, PHYHIPL, PHYKPL, PI4K2A, PI4K2B, PI4KA, PI4KB, PIANP, PIAS1,
PIAS2, PIAS3, PIAS4, PIBF1, PICALM, PICK1, PID1, PIDD1, PIERCE1, PIERCE2, PIEZO1, PIEZO2, PIF1, PIGA, PIGB, PIGBOS1, PIGC, PIGF, PIGG, PIGH, PIGK, PIGL, PIGM, PIGN, PIGO,
PIGP, PIGQ, PIGS, PIGT, PIGU, PIGV, PIGW, PIGX, PIGZ, PIH1D1, PIH1D2, PIK3AP1, PIK3C2A, PIK3C2B, PIK3C3, PIK3CA, PIK3CB, PIK3CD, PIK3CG, PIK3IP1, PIK3R1, PIK3R2, PIK3R3, PIK3R4, PIK3R5,
PIKFYVE, PIM1, PIM2, PIM3, PIMREG, PIN1, PIN4, PINK1, PINLYP, PINX1, PIP4K2A, PIP4K2B, PIP4K2C, PIP4P1, PIP4P2, PIP5K1A, PIP5K1B, PIP5K1C, PIP5KL1, PIPOX, PIR, PISD, PITHD1, PITPNA, PITPNB,
PITPNC1, PITPNM1, PITPNM2, PITRM1, PITX1, PITX2, PITX3, PIWIL2, PIWIL4, PJA1, PJA2, PJVK, PKD1, PKD1L2, PKD2, PKD2L2, PKDCC, PKHD1L1, PKIA, PKIB, PKIG, PKLR, PKM, PKMYT1, PKN1,
PKN2, PKNOX1, PKNOX2, PKP2, PKP3, PKP4, PLA2G12A, PLA2G15, PLA2G4A, PLA2G4B, PLA2G4C, PLA2G6, PLA2G7, PLA2R1, PLAA, PLAAT1, PLAAT3, PLAAT4, PLAAT5, PLAC8, PLAC9, PLAG1, PLAGL1, PLAGL2, PLAU,
PLAUR, PLB1, PLBD1, PLBD2, PLCB1, PLCB2, PLCB3, PLCB4, PLCD1, PLCD3, PLCG1, PLCG2, PLCH1, PLCH2, PLCL1, PLCL2, PLCXD1, PLCXD2, PLCXD3, PLD1, PLD2, PLD3, PLD5, PLD6, PLEC,
PLEK2, PLEKHA1, PLEKHA2, PLEKHA3, PLEKHA4, PLEKHA5, PLEKHA6, PLEKHA7, PLEKHA8, PLEKHB1, PLEKHB2, PLEKHD1, PLEKHF1, PLEKHF2, PLEKHG2, PLEKHG3, PLEKHG4, PLEKHG4B, PLEKHG5, PLEKHG6, PLEKHH1, PLEKHH2, PLEKHH3, PLEKHJ1, PLEKHM1,
PLEKHM2, PLEKHM3, PLEKHN1, PLEKHO1, PLEKHO2, PLGRKT, PLIN2, PLIN3, PLIN4, PLIN5, PLK1, PLK2, PLK3, PLK4, PLK5, PLLP, PLOD1, PLOD2, PLOD3, PLP2, PLPBP, PLPP1, PLPP2, PLPP3, PLPP5,
PLPP6, PLPP7, PLPPR1, PLPPR2, PLPPR3, PLPPR4, PLPPR5, PLRG1, PLS1, PLS3, PLSCR1, PLSCR2, PLSCR3, PLSCR4, PLTP, PLXDC1, PLXDC2, PLXNA2, PLXNA3, PLXNB1, PLXNB2, PLXNC1, PLXND1, PM20D1, PM20D2,
PMAIP1, PMEL, PMEPA1, PMF1, PMFBP1, PML, PMM1, PMM2, PMP22, PMPCA, PMPCB, PMS1, PMS2, PMVK, PNCK, PNISR, PNKD, PNKP, PNMA1, PNMA2, PNMA3, PNMA8A, PNMA8B, PNMT, PNN,
PNO1, PNP, PNPLA2, PNPLA3, PNPLA4, PNPLA5, PNPLA6, PNPLA7, PNPLA8, PNPO, PNPT1, PNRC1, PNRC2, POC1A, POC1B, POC1B-GALNT4, POC5, PODNL1, PODXL, PODXL2, POFUT1, POFUT2, POFUT3, POFUT4, POGK,
POGLUT1, POGLUT2, POGLUT3, POGZ, POLA1, POLA2, POLB, POLD1, POLD2, POLD3, POLD4, POLDIP2, POLDIP3, POLE, POLE2, POLE3, POLE4, POLG, POLG2, POLH, POLI, POLK, POLL, POLM, POLN,
POLQ, POLR1A, POLR1B, POLR1C, POLR1D, POLR1E, POLR1G, POLR1H, POLR2A, POLR2B, POLR2C, POLR2D, POLR2E, POLR2F, POLR2G, POLR2H, POLR2I, POLR2J, POLR2J2, POLR2J3, POLR2K, POLR2L, POLR2M, POLR3A, POLR3B,
POLR3C, POLR3D, POLR3E, POLR3F, POLR3G, POLR3GL, POLR3H, POLR3K, POLRMT, POM121, POM121C, POM121L2, POMC, POMGNT1, POMGNT2, POMK, POMP, POMT1, POMT2, POMZP3, PON2, POP1, POP4, POP5, POP7,
POPDC1, POPDC3, POR, PORCN, POT1, POTEF, POU2AF3, POU2F1, POU2F2, POU3F1, POU3F2, POU4F1, POU6F1, POU6F2, PPA1, PPA2, PPAN, PPARA, PPARD, PPARGC1B, PPAT, PPCDC, PPCS, PPDPF, PPEF1,
PPFIA1, PPFIA3, PPFIA4, PPFIBP1, PPFIBP2, PPHLN1, PPIA, PPIB, PPIC, PPID, PPIE, PPIF, PPIG, PPIH, PPIL1, PPIL2, PPIL3, PPIL4, PPIL6, PPIP5K2, PPL, PPM1A, PPM1B, PPM1D, PPM1E,
PPM1F, PPM1G, PPM1H, PPM1J, PPM1K, PPM1L, PPM1M, PPM1N, PPME1, PPOX, PPP1CA, PPP1CB, PPP1CC, PPP1R10, PPP1R11, PPP1R12A, PPP1R12B, PPP1R12C, PPP1R13B, PPP1R13L, PPP1R14A, PPP1R14B, PPP1R14C, PPP1R15A, PPP1R15B,
PPP1R16A, PPP1R16B, PPP1R18, PPP1R1A, PPP1R1B, PPP1R1C, PPP1R2, PPP1R21, PPP1R26, PPP1R35, PPP1R36, PPP1R37, PPP1R3B, PPP1R3C, PPP1R3D, PPP1R3E, PPP1R3F, PPP1R3G, PPP1R42, PPP1R7, PPP1R8, PPP1R9A, PPP1R9B, PPP2CA, PPP2CB,
PPP2R1A, PPP2R1B, PPP2R2A, PPP2R2B, PPP2R2D, PPP2R3A, PPP2R3B, PPP2R3C, PPP2R5A, PPP2R5B, PPP2R5C, PPP2R5D, PPP2R5E, PPP3CA, PPP3CB, PPP3CC, PPP3R1, PPP4C, PPP4R1, PPP4R2, PPP4R3A, PPP4R3B, PPP4R4, PPP5C, PPP5D1P,
PPP6C, PPP6R1, PPP6R2, PPP6R3, PPRC1, PPT1, PPT2, PPTC7, PPWD1, PQBP1, PRADC1, PRAF2, PRAG1, PRAME, PRC1, PRCC, PRCP, PRDM1, PRDM10, PRDM11, PRDM14, PRDM15, PRDM2, PRDM4, PRDM5,
PRDM9, PRDX1, PRDX2, PRDX3, PRDX4, PRDX5, PRDX6, PREB, PRELID1, PRELID2, PRELID3A, PRELID3B, PREP, PREPL, PREX1, PREX2, PRH1, PRICKLE1, PRICKLE2, PRICKLE3, PRICKLE4, PRIM1, PRIM2, PRIMA1, PRIMPOL,
PRKAA1, PRKAA2, PRKAB1, PRKAB2, PRKACA, PRKACB, PRKAG1, PRKAG2, PRKAR1A, PRKAR1B, PRKAR2A, PRKAR2B, PRKCA, PRKCB, PRKCD, PRKCE, PRKCG, PRKCH, PRKCI, PRKCQ, PRKCSH, PRKCZ, PRKD1, PRKD2, PRKD3,
PRKDC, PRKG1, PRKG2, PRKN, PRKRA, PRKRIP1, PRKX, PRLHR, PRMT1, PRMT2, PRMT2IP, PRMT3, PRMT5, PRMT6, PRMT7, PRMT9, PRND, PRNP, PROC, PROCA1, PROCR, PROKR1, PROM1, PRORP, PROS1,
PROSER1, PROSER2, PROSER3, PRP4K, PRPF18, PRPF19, PRPF3, PRPF31, PRPF38A, PRPF38B, PRPF39, PRPF4, PRPF40A, PRPF40B, PRPF6, PRPF8, PRPH, PRPS1, PRPS2, PRPSAP1, PRPSAP2, PRR11, PRR12, PRR13, PRR14,
PRR14L, PRR16, PRR18, PRR29, PRR3, PRR34, PRR36, PRR4, PRR5, PRR5-ARHGAP8, PRR5L, PRR7, PRRC1, PRRC2A, PRRC2B, PRRC2C, PRRG1, PRRG2, PRRG3, PRRG4, PRRT1, PRRT2, PRRT3, PRRX2, PRSS16,
PRSS21, PRSS23, PRSS27, PRSS36, PRSS45P, PRSS50, PRSS8, PRTFDC1, PRTG, PRUNE1, PRUNE2, PRX, PRXL2A, PRXL2B, PRXL2C, PSAP, PSAT1, PSCA, PSD, PSD3, PSD4, PSEN1, PSEN2, PSENEN, PSIP1,
PSKH1, PSMA1, PSMA2, PSMA3, PSMA4, PSMA5, PSMA6, PSMA7, PSMB1, PSMB10, PSMB2, PSMB3, PSMB4, PSMB5, PSMB6, PSMB7, PSMB8, PSMB9, PSMC1, PSMC2, PSMC3, PSMC3IP, PSMC4, PSMC5, PSMC6,
PSMD1, PSMD10, PSMD11, PSMD12, PSMD13, PSMD14, PSMD2, PSMD3, PSMD4, PSMD5, PSMD6, PSMD7, PSMD8, PSMD9, PSME1, PSME2, PSME3, PSME3IP1, PSME4, PSMF1, PSMG1, PSMG2, PSMG3, PSMG4, PSORS1C1,
PSPC1, PSPH, PSRC1, PSTK, PSTPIP2, PTAR1, PTBP1, PTBP2, PTBP3, PTCD1, PTCD2, PTCD3, PTCH1, PTCH2, PTDSS1, PTDSS2, PTEN, PTER, PTGDR2, PTGDS, PTGER1, PTGER2, PTGER3, PTGER4, PTGES,
PTGES2, PTGES3, PTGES3L, PTGFRN, PTGIS, PTGR1, PTGR2, PTGR3, PTGS1, PTGS2, PTH1R, PTH2R, PTHLH, PTK2, PTK2B, PTK6, PTK7, PTMA, PTMS, PTOV1, PTP4A1, PTP4A2, PTP4A3, PTPA, PTPDC1,
PTPMT1, PTPN1, PTPN11, PTPN12, PTPN13, PTPN14, PTPN18, PTPN2, PTPN20, PTPN21, PTPN22, PTPN23, PTPN3, PTPN4, PTPN5, PTPN6, PTPN7, PTPN9, PTPRA, PTPRB, PTPRD, PTPRE, PTPRF, PTPRG, PTPRH,
PTPRJ, PTPRK, PTPRM, PTPRN, PTPRO, PTPRS, PTPRT, PTPRU, PTPRZ1, PTRH1, PTRH2, PTRHD1, PTS, PTTG1, PTTG1IP, PUDP, PUF60, PUM1, PUM2, PUM3, PURA, PURB, PURG, PUS1, PUS10,
PUS3, PUS7, PUS7L, PUSL1, PVALB, PVR, PWP1, PWP2, PWWP2A, PWWP2B, PWWP3A, PXDN, PXK, PXMP2, PXMP4, PXN, PXT1, PXYLP1, PYCARD, PYCR1, PYCR2, PYCR3, PYGB, PYGL, PYGM,
PYGO1, PYGO2, PYM1, PYROXD1, PYROXD2, PYURF, QARS1, QDPR, QKI, QNG1, QPCT, QPCTL, QPRT, QRICH1, QRSL1, QSER1, QSOX1, QSOX2, QTGAL, QTMAN, QTRT1, QTRT2, R3HCC1, R3HCC1L, R3HDM1,
R3HDM2, R3HDM4, RAB10, RAB11A, RAB11B, RAB11FIP1, RAB11FIP2, RAB11FIP3, RAB11FIP4, RAB11FIP5, RAB12, RAB13, RAB14, RAB15, RAB17, RAB18, RAB19, RAB1A, RAB1B, RAB20, RAB21, RAB22A, RAB23, RAB24, RAB25,
RAB27A, RAB27B, RAB28, RAB29, RAB2A, RAB2B, RAB30, RAB31, RAB32, RAB33B, RAB34, RAB35, RAB36, RAB37, RAB38, RAB39A, RAB3A, RAB3B, RAB3C, RAB3D, RAB3GAP1, RAB3GAP2, RAB3IL1, RAB3IP, RAB40B,
RAB40C, RAB42, RAB43, RAB4A, RAB4B, RAB5A, RAB5B, RAB5C, RAB5IF, RAB6A, RAB6B, RAB7A, RAB8A, RAB8B, RAB9A, RAB9B, RABAC1, RABEP1, RABEP2, RABEPK, RABGAP1, RABGAP1L, RABGEF1, RABGGTA, RABGGTB,
RABIF, RABL2A, RABL2B, RABL3, RABL6, RAC1, RAC2, RAC3, RACGAP1, RACK1, RAD1, RAD17, RAD18, RAD21, RAD21L1, RAD23A, RAD23B, RAD50, RAD51, RAD51AP1, RAD51AP2, RAD51B, RAD51C, RAD51D, RAD52,
RAD54B, RAD54L, RAD9A, RAD9B, RADIL, RADX, RAE1, RAET1G, RAF1, RAG1, RAI1, RAI14, RALA, RALB, RALBP1, RALGAPA1, RALGAPA2, RALGAPB, RALGDS, RALGPS1, RALGPS2, RALY, RAMAC, RAN, RANBP1,
RANBP10, RANBP17, RANBP2, RANBP3, RANBP6, RANBP9, RANGAP1, RANGRF, RAP1A, RAP1B, RAP1GAP, RAP1GAP2, RAP1GDS1, RAP2A, RAP2B, RAP2C, RAPGEF2, RAPGEF3, RAPGEF4, RAPGEF5, RAPGEF6, RAPGEFL1, RAPH1, RARA, RARB,
RARG, RARS1, RARS2, RASA1, RASA2, RASA3, RASA4, RASAL1, RASAL2, RASD1, RASD2, RASGEF1A, RASGEF1B, RASGEF1C, RASGRF2, RASGRP1, RASGRP2, RASGRP3, RASGRP4, RASIP1, RASL10B, RASL11A, RASL11B, RASL12, RASSF1,
RASSF10, RASSF3, RASSF4, RASSF5, RASSF7, RASSF8, RAVER1, RAVER2, RB1, RB1CC1, RBAK, RBAK-RBAKDN, RBBP4, RBBP5, RBBP6, RBBP7, RBBP8, RBBP8NL, RBBP9, RBCK1, RBFA, RBFOX2, RBFOX3, RBIS, RBKS,
RBL1, RBL2, RBM10, RBM11, RBM12, RBM12B, RBM14, RBM15, RBM15B, RBM17, RBM18, RBM19, RBM20, RBM22, RBM23, RBM25, RBM26, RBM27, RBM28, RBM3, RBM33, RBM34, RBM38, RBM39, RBM4,
RBM42, RBM43, RBM45, RBM47, RBM48, RBM4B, RBM5, RBM6, RBM7, RBM8A, RBMS1, RBMS3, RBMX, RBMX2, RBMXL1, RBMXL3, RBP5, RBP7, RBPJ, RBPMS, RBPMS2, RBSN, RBX1, RC3H1, RC3H2,
RCAN1, RCAN2, RCAN3, RCBTB1, RCBTB2, RCC1, RCC1L, RCC2, RCCD1, RCE1, RCHY1, RCL1, RCN1, RCN2, RCN3, RCOR1, RCOR2, RCOR3, RCSD1, RDH10, RDH11, RDH13, RDH14, RDM1, RDX,
REC8, RECK, RECQL, RECQL4, RECQL5, REDIC1, REELD1, REEP1, REEP2, REEP3, REEP4, REEP5, REEP6, REL, RELA, RELB, RELCH, RELL1, RELL2, RELN, RELT, REM2, RENBP, REPIN1, REPS1,
REPS2, RER1, RERE, RERG, RESF1, REST, RET, RETREG2, RETREG3, RETSAT, REV1, REV3L, REX1BD, REXO1, REXO2, REXO4, REXO5, RFC1, RFC2, RFC3, RFC4, RFC5, RFESD, RFFL, RFK,
RFLNA, RFNG, RFPL4B, RFT1, RFWD3, RFX1, RFX2, RFX3, RFX5, RFX6, RFX7, RFXANK, RFXAP, RGCC, RGL1, RGL2, RGL3, RGMA, RGMB, RGP1, RGPD8, RGS10, RGS12, RGS14, RGS16,
RGS17, RGS19, RGS2, RGS20, RGS22, RGS3, RGS5, RGS6, RGS7, RGS7BP, RGS9, RGS9BP, RHAG, RHBDD1, RHBDD2, RHBDD3, RHBDF1, RHBDF2, RHBDL1, RHBG, RHCE, RHCG, RHD, RHEB, RHEBL1,
RHNO1, RHOA, RHOB, RHOBTB1, RHOBTB2, RHOBTB3, RHOC, RHOD, RHOF, RHOG, RHOH, RHOQ, RHOT1, RHOT2, RHOV, RHPN1, RHPN2, RIBC1, RIBC2, RIC1, RIC3, RIC8A, RIC8B, RICTOR, RIDA,
RIF1, RIGI, RILP, RILPL1, RILPL2, RIMKLA, RIMKLB, RIMOC1, RIMS2, RIMS3, RIN3, RING1, RINL, RINT1, RIOK1, RIOK2, RIOK3, RIOX1, RIOX2, RIPK1, RIPK2, RIPK4, RIPOR1, RIPOR3, RIPPLY2,
RIT1, RITA1, RLF, RLIG1, RLIM, RLN1, RMC1, RMDN1, RMDN2, RMDN3, RMI1, RMI2, RMND1, RMND5A, RMND5B, RMP64, RNASE1, RNASE11, RNASE4, RNASEH1, RNASEH2A, RNASEH2B, RNASEH2C, RNASEK, RNASEK-C17orf49,
RNASEL, RNASET2, RND1, RND2, RND3, RNF10, RNF103, RNF11, RNF111, RNF113A, RNF114, RNF115, RNF121, RNF122, RNF123, RNF126, RNF128, RNF13, RNF130, RNF135, RNF138, RNF139, RNF14, RNF141, RNF144A,
RNF144B, RNF145, RNF146, RNF149, RNF150, RNF152, RNF157, RNF166, RNF167, RNF168, RNF169, RNF17, RNF170, RNF180, RNF181, RNF182, RNF183, RNF185, RNF187, RNF19A, RNF19B, RNF2, RNF20, RNF207, RNF208,
RNF212, RNF212B, RNF213, RNF214, RNF215, RNF216, RNF217, RNF220, RNF224, RNF227, RNF24, RNF25, RNF26, RNF31, RNF32, RNF34, RNF38, RNF4, RNF40, RNF41, RNF43, RNF44, RNF5, RNF6, RNF7,
RNF8, RNFT1, RNFT2, RNGTT, RNH1, RNLS, RNMT, RNPC3, RNPEP, RNPEPL1, RNPS1, RO60, ROBO1, ROBO2, ROBO3, ROCK1, ROCK2, ROGDI, ROM1, ROMO1, ROPN1L, ROR1, ROR2, RORA, RP2,
RP9, RPA1, RPA2, RPA3, RPAIN, RPAP1, RPAP2, RPAP3, RPE, RPF1, RPF2, RPGR, RPGRIP1, RPGRIP1L, RPH3AL, RPIA, RPL10, RPL10A, RPL11, RPL12, RPL13, RPL13A, RPL14, RPL15, RPL17,
RPL17-C18orf32, RPL18, RPL18A, RPL19, RPL21, RPL22, RPL22L1, RPL23, RPL23A, RPL24, RPL26, RPL26L1, RPL27, RPL27A, RPL28, RPL29, RPL3, RPL30, RPL31, RPL32, RPL34, RPL35, RPL35A, RPL36, RPL36A,
RPL36A-HNRNPH2, RPL36AL, RPL37, RPL37A, RPL38, RPL39, RPL39L, RPL4, RPL41, RPL5, RPL6, RPL7, RPL7A, RPL7L1, RPL8, RPL9, RPLP0, RPLP1, RPLP2, RPN1, RPN2, RPP14, RPP21, RPP25, RPP25L,
RPP30, RPP38, RPP40, RPRD1A, RPRD1B, RPRD2, RPS10, RPS10-NUDT3, RPS11, RPS12, RPS13, RPS14, RPS15, RPS15A, RPS16, RPS17, RPS18, RPS19, RPS19BP1, RPS2, RPS20, RPS21, RPS23, RPS24, RPS25,
RPS26, RPS27, RPS27A, RPS27L, RPS28, RPS29, RPS3, RPS3A, RPS4X, RPS4Y1, RPS5, RPS6, RPS6KA1, RPS6KA2, RPS6KA3, RPS6KA4, RPS6KA5, RPS6KB1, RPS6KB2, RPS6KC1, RPS6KL1, RPS7, RPS8, RPS9, RPSA,
RPTOR, RPUSD1, RPUSD2, RPUSD3, RPUSD4, RRAD, RRAGA, RRAGB, RRAGC, RRAGD, RRAS, RRAS2, RRBP1, RREB1, RRM1, RRM2, RRM2B, RRN3, RRP1, RRP12, RRP15, RRP1B, RRP36, RRP7A, RRP8,
RRP9, RRS1, RSAD1, RSAD2, RSBN1, RSBN1L, RSF1, RSL1D1, RSL24D1, RSPH1, RSPH14, RSPH3, RSPH4A, RSPO2, RSPO4, RSPRY1, RSRC1, RSRC2, RSRP1, RSU1, RTCA, RTEL1, RTEL1-TNFRSF6B, RTF1, RTF2,
RTKN, RTKN2, RTL10, RTL5, RTL6, RTL8A, RTL8B, RTL8C, RTN1, RTN2, RTN3, RTN4, RTN4IP1, RTN4R, RTN4RL2, RTRAF, RTTN, RUBCN, RUBCNL, RUFY1, RUFY2, RUFY3, RUMY1, RUMY2, RUNDC1,
RUNDC3A, RUNDC3B, RUNX1, RUNX1T1, RUNX2, RUSC1, RUSC2, RUSF1, RUVBL1, RUVBL2, RWDD1, RWDD2A, RWDD2B, RWDD3, RWDD4, RXFP4, RXRA, RXRB, RXYLT1, RYBP, RYK, RYR1, RYR2, RYR3, S100A1,
S100A10, S100A11, S100A13, S100A16, S100A2, S100A4, S100A6, S100P, S100PBP, S100Z, S1PR1, S1PR2, S1PR3, S1PR5, SAAL1, SAC3D1, SACK1A, SACK1D, SACK1F, SACK1G, SACK1H, SACM1L, SAE1, SAFB, SAFB2,
SALL1, SALL2, SALL3, SALL4, SAMD10, SAMD11, SAMD12, SAMD13, SAMD15, SAMD3, SAMD4A, SAMD4B, SAMD8, SAMHD1, SAMM50, SAMSN1, SAMTOR, SANBR, SAP130, SAP18, SAP30, SAP30BP, SAP30L, SAPCD2, SAR1A,
SAR1B, SARAF, SARDH, SARM1, SARNP, SARS1, SARS2, SART1, SART3, SASH1, SASS6, SAT1, SAT2, SATB1, SATB2, SAV1, SAXO1, SAXO2, SAXO5, SAXO6, SAYSD1, SBDS, SBF1, SBF2, SBK1,
SBK2, SBNO1, SBNO2, SC5D, SCAF1, SCAF11, SCAF4, SCAF8, SCAI, SCAMP1, SCAMP2, SCAMP3, SCAMP4, SCAMP5, SCAND1, SCAND3, SCAP, SCAPER, SCARA3, SCARB1, SCARB2, SCCPDH, SCD, SCFD1, SCFD2,
SCG3, SCHIP1, SCIN, SCLT1, SCLY, SCMH1, SCML1, SCML2, SCN1B, SCN3B, SCN4A, SCN4B, SCN5A, SCN8A, SCN9A, SCNM1, SCNN1A, SCNN1B, SCNN1G, SCO1, SCO2, SCOC, SCP2, SCPEP1, SCRIB,
SCRN1, SCRN2, SCRN3, SCRT1, SCRT2, SCUBE1, SCUBE2, SCUBE3, SCYL1, SCYL2, SCYL3, SDAD1, SDC1, SDC2, SDC3, SDC4, SDCBP, SDCBP2, SDCCAG8, SDE2, SDF2, SDF2L1, SDF4, SDHA, SDHAF1,
SDHAF2, SDHAF3, SDHAF4, SDHB, SDHC, SDHD, SDR39U1, SDS, SDSL, SEC11A, SEC11C, SEC13, SEC14L1, SEC14L2, SEC14L4, SEC14L5, SEC16A, SEC16B, SEC22A, SEC22B, SEC22C, SEC23A, SEC23B, SEC23IP, SEC24A,
SEC24B, SEC24C, SEC24D, SEC31A, SEC61A1, SEC61A2, SEC61B, SEC61G, SEC62, SEC63, SECISBP2, SECISBP2L, SEH1L, SEL1L, SEL1L2, SEL1L3, SELENBP1, SELENOF, SELENOH, SELENOI, SELENOK, SELENOM, SELENON, SELENOO, SELENOP,
SELENOS, SELENOT, SELENOV, SELENOW, SEM1, SEMA3A, SEMA3B, SEMA3C, SEMA3F, SEMA3G, SEMA4A, SEMA4B, SEMA4C, SEMA4F, SEMA4G, SEMA5A, SEMA5B, SEMA6A, SEMA6C, SEMA6D, SEMA7A, SENP1, SENP2, SENP3, SENP5,
SENP6, SENP7, SENP8, SEPHS1, SEPHS2, SEPSECS, SEPTIN1, SEPTIN10, SEPTIN11, SEPTIN2, SEPTIN3, SEPTIN4, SEPTIN5, SEPTIN7, SEPTIN8, SEPTIN9, SERAC1, SERBP1, SERF2, SERGEF, SERHL2, SERINC1, SERINC2, SERINC3, SERINC4,
SERINC5, SERP1, SERP2, SERPINB1, SERPINB6, SERPINB8, SERPINB9, SERPINE1, SERPINE2, SERPINF1, SERPING1, SERPINH1, SERPINI1, SERTAD1, SERTAD2, SERTAD3, SERTAD4, SERTM1, SESN1, SESN2, SESN3, SESTD1, SET, SETBP1, SETD1A,
SETD1B, SETD2, SETD3, SETD4, SETD5, SETD6, SETD7, SETD9, SETDB1, SETDB2, SETMAR, SETX, SEZ6L2, SF1, SF3A1, SF3A2, SF3A3, SF3B1, SF3B2, SF3B3, SF3B4, SF3B5, SF3B6, SFI1, SFMBT1,
SFMBT2, SFN, SFPQ, SFR1, SFRP2, SFSWAP, SFT2D1, SFT2D2, SFT2D3, SFTA2, SFXN1, SFXN2, SFXN3, SFXN4, SFXN5, SGCB, SGCE, SGF29, SGIP1, SGK1, SGK2, SGK3, SGMS1, SGMS2, SGO1,
SGO2, SGPL1, SGPP1, SGSH, SGSM1, SGSM2, SGSM3, SGTA, SGTB, SH2B1, SH2B2, SH2B3, SH2D2A, SH2D3A, SH2D3C, SH2D4A, SH2D4B, SH2D5, SH2D6, SH2D7, SH3BGR, SH3BGRL, SH3BGRL2, SH3BGRL3, SH3BP1,
SH3BP2, SH3BP4, SH3BP5, SH3BP5L, SH3D19, SH3GL1, SH3GL2, SH3GL3, SH3GLB1, SH3GLB2, SH3KBP1, SH3PXD2A, SH3PXD2B, SH3RF1, SH3RF2, SH3TC1, SH3YL1, SHANK2, SHARPIN, SHB, SHBG, SHC1, SHC2, SHC4, SHCBP1,
SHD, SHF, SHFL, SHISA2, SHISA4, SHISA5, SHISA6, SHISA8, SHISAL2A, SHISAL2B, SHKBP1, SHLD1, SHLD2, SHLD3, SHMT1, SHMT2, SHOC2, SHOX2, SHPK, SHPRH, SHQ1, SHROOM1, SHROOM2, SHROOM3, SHROOM4,
SHTN1, SIAE, SIAH1, SIAH2, SIDT2, SIGIRR, SIGLEC10, SIGLEC12, SIGLEC6, SIGMAR1, SIK2, SIK3, SIKE1, SIL1, SIM1, SIM2, SIMC1, SIN3A, SIN3B, SINHCAF, SIPA1, SIPA1L1, SIPA1L3, SIRAL1, SIRAL2,
SIRPA, SIRT1, SIRT2, SIRT3, SIRT5, SIRT6, SIRT7, SIT1, SIVA1, SIX1, SIX2, SIX4, SIX5, SKA1, SKA2, SKA3, SKAP1, SKAP2, SKI, SKIC2, SKIC3, SKIC8, SKIDA1, SKIL, SKP1,
SKP2, SLAIN1, SLAIN2, SLAMF6, SLBP, SLC10A3, SLC10A4, SLC10A7, SLC11A2, SLC12A1, SLC12A2, SLC12A4, SLC12A5, SLC12A6, SLC12A7, SLC12A8, SLC12A9, SLC13A3, SLC13A5, SLC15A1, SLC15A4, SLC16A1, SLC16A10, SLC16A12, SLC16A13,
SLC16A14, SLC16A2, SLC16A3, SLC16A5, SLC16A6, SLC16A7, SLC16A9, SLC17A5, SLC17A7, SLC17A9, SLC18A2, SLC18B1, SLC19A1, SLC19A2, SLC1A3, SLC1A4, SLC1A5, SLC1A6, SLC20A1, SLC20A2, SLC22A11, SLC22A15, SLC22A17, SLC22A23, SLC22A3,
SLC22A31, SLC22A4, SLC22A5, SLC23A1, SLC23A2, SLC24A1, SLC24A3, SLC25A1, SLC25A10, SLC25A11, SLC25A12, SLC25A13, SLC25A14, SLC25A15, SLC25A16, SLC25A17, SLC25A19, SLC25A20, SLC25A21, SLC25A22, SLC25A23, SLC25A24, SLC25A25, SLC25A26, SLC25A28
